# NONHSAG011539

Organism: Homo sapiens
Source: miEAA, NPInter mature

microRNAs (9):
hsa-miR-103a-2-5p, hsa-miR-143-3p, hsa-miR-146a-3p, hsa-miR-146b-5p, hsa-miR-19b-1-5p, hsa-miR-455-3p, hsa-miR-4770, hsa-miR-6088, hsa-miR-7153-5p
